# Charcot-Marie-Tooth disease recessive intermediate D

Organism: Rattus norvegicus
Source: Alliance of Genome Resources disease annotations
Evidence codes: IEA electronic annotation

A Charcot-Marie-Tooth disease intermediate type that has material basis in homozygous mutation in the COX6A1 gene on chromosome 12q24.

Associated genes (1):
- Cox6a1 (cytochrome c oxidase subunit 6A1): implicated via orthology, IEA based on COX6A1 (Hsa), Cox6a1 (Mmu)

Identifier: DOID:0110203
Synonyms: autosomal recessive intermediate Charcot-Marie-Tooth disease D; autosomal recessive intermediate Charcot-Marie-Tooth disease type D; CMTRID; COX6A1-RELATED CONDITION; RI-CMT type D
Parent terms: is a Charcot-Marie-Tooth disease intermediate type; is a autosomal recessive disease
